microRNA set: GO0007155 cell adhesion
Species: Mus musculus
Database: miEAA, miRWalk GO mature

microRNAs (46):
mmu-let-7b-5p, mmu-miR-122-5p, mmu-miR-124-3p, mmu-miR-125b-5p, mmu-miR-133a-3p, mmu-miR-133a-5p, mmu-miR-135a-5p, mmu-miR-136-5p, mmu-miR-141-3p, mmu-miR-143-3p, mmu-miR-145a-5p, mmu-miR-149-5p, mmu-miR-155-5p, mmu-miR-15a-5p, mmu-miR-16-5p, mmu-miR-17-5p, mmu-miR-181a-5p, mmu-miR-190a-5p, mmu-miR-199a-5p, mmu-miR-19b-3p, mmu-miR-1a-3p, mmu-miR-200a-3p, mmu-miR-206-3p, mmu-miR-20a-5p, mmu-miR-219a-5p,
mmu-miR-21a-5p, mmu-miR-223-3p, mmu-miR-23b-3p, mmu-miR-24-3p, mmu-miR-26a-5p, mmu-miR-297a-5p, mmu-miR-29c-3p, mmu-miR-301b-3p, mmu-miR-30e-5p, mmu-miR-320-3p, mmu-miR-324-3p, mmu-miR-340-5p, mmu-miR-34b-5p, mmu-miR-362-5p, mmu-miR-425-5p, mmu-miR-451a, mmu-miR-471-5p, mmu-miR-541-5p, mmu-miR-758-3p, mmu-miR-7b-5p, mmu-miR-9-5p
